# lipid hydroperoxide transport

Organism: Macaca mulatta
Source: Gene Ontology annotations
Aspect: biological process
Evidence codes: IEA electronic annotation

The directed movement of a lipid hydroperoxide into, out of or within a cell, or between cells, by means of some agent such as a transporter or pore.

Genes annotated directly (2):
- SCP2 (sterol carrier protein 2): involved in, IEA
- UCP3 (uncoupling protein 3): involved in, IEA

Identifier: GO:1901373
Parent terms: is a lipid transport
